Set: Cardiofaciocutaneous syndrome
Species: Homo sapiens
Database: Enrichr library Rare Diseases GeneRIF Gene Lists
Set type: genes associated with a disease
Resource: https://www.ncbi.nlm.nih.gov/gene/about-generif

Genes (13):
ACE, BRAF, CBL, FGFR3, HRAS, KRAS, MAP2K1, MAP2K2, MAPK1, NRAS, PTPN11, SMAD1, SOS1
